GO term: 3',5'-cGMP-stimulated cyclic-nucleotide phosphodiesterase activity
Species: Sus scrofa
Database: Gene Ontology annotations
Description: Catalysis of the reaction: nucleoside 3',5'-cyclic phosphate + H2O = nucleoside 5'-phosphate; catalytic activity is increased in the presence of cGMP.
Identifier: GO:0004118
Parent terms: is a 3',5'-cyclic-nucleotide phosphodiesterase activity
Aspect: molecular function
Evidence codes: IBA biological aspect of ancestor; IEA electronic annotation; ISS sequence or structural similarity

Genes annotated directly (3):
- PDE11A (phosphodiesterase 11A): enables, IBA; IEA
- PDE2A (phosphodiesterase 2A): enables, ISS
- PDE10A (phosphodiesterase 10A): enables, IBA; IEA
